Organism: Homo sapiens
Source: Harmonizome dataset DGIdb Drug Targets 2026
Set type: drug
Association: protein-drug associations by data aggregation and curation
Measurement: association by data aggregation

Genes (18):
- TSG101 (tumor susceptibility 101)
- APOBEC3F (apolipoprotein B mRNA editing enzyme catalytic subunit 3F)
- APAF1 (apoptotic peptidase activating factor 1)
- APOBEC3G (apolipoprotein B mRNA editing enzyme catalytic subunit 3G)
- WRN (WRN RecQ like helicase)
- POLH (DNA polymerase eta)
- APEX1 (apurinic/apyrimidinic endodeoxyribonuclease 1)
- CBX1 (chromobox 1)
- PLK1 (polo like kinase 1)
- GLP1R (glucagon like peptide 1 receptor)
- FEN1 (flap structure-specific endonuclease 1)
- USP1 (ubiquitin specific peptidase 1)
- POLI (DNA polymerase iota)
- ATXN2 (ataxin 2)
- POLK (DNA polymerase kappa)
- BAZ2B (bromodomain adjacent to zinc finger domain 2B)
- IDH1 (isocitrate dehydrogenase (NADP(+)) 1)
- EHMT2 (euchromatic histone lysine methyltransferase 2)

Gene set: PYRONIN Y
Link: https://dgidb.org/results?searchType=drug&searchTerms=PYRONIN Y
